# phosphatidylethanolamine metabolic process

Organism: Sus scrofa
Source: Gene Ontology annotations
Aspect: biological process
Evidence codes: IEA electronic annotation

The chemical reactions and pathways involving phosphatidylethanolamine, any of a class of glycerophospholipids in which a phosphatidyl group is esterified to the hydroxyl group of ethanolamine. It is a major structural phospholipid in mammalian systems. It tends to be more abundant than phosphatidylcholine in the internal membranes of the cell and is an abundant component of prokaryotic membranes.

Genes annotated directly: involved in, IEA (4):
PLA2G10, PLA2G2A, PLA2G2D, PLA2G3

Further genes annotated to more specific terms (14):
ETNK1, PNPLA8, PLAAT5, PCYT2, PLAAT1, PLAAT3, PISD, SELENOI, PLA2G4E, PLA2G15, CEPT1, ALOX15, CHKA, CHKB

Identifier: GO:0046337
Synonyms: phosphatidylethanolamine metabolism
Parent terms: is a glycerophospholipid metabolic process
Child terms with annotated genes: phosphatidylethanolamine biosynthetic process (8); phosphatidylethanolamine catabolic process (2); N-acylphosphatidylethanolamine metabolic process (4)
